# PMC7523182-Table 2.XLSX-Lipid Metabolism pathways-AHRR AHRR

Organism: Homo sapiens
Source: Enrichr library Rummagene transcription factors
Set type: gene sets mined from supplementary tables of open-access papers
Resource: https://rummagene.com/

Genes (16):
- EHHADH (enoyl-CoA hydratase and 3-hydroxyacyl CoA dehydrogenase)
- LIPF (lipase F, gastric type)
- LTC4S (leukotriene C4 synthase)
- SLCO1B1 (solute carrier organic anion transporter family member 1B1)
- ACAT2 (acetyl-CoA acetyltransferase 2)
- LPGAT1 (lysophosphatidylglycerol acyltransferase 1)
- DGKA (diacylglycerol kinase alpha)
- PRKAB1 (protein kinase AMP-activated non-catalytic subunit beta 1)
- UGCG (UDP-glucose ceramide glucosyltransferase)
- AKR1D1 (aldo-keto reductase family 1 member D1)
- PPARA (peroxisome proliferator activated receptor alpha)
- ALOX12B (arachidonate 12-lipoxygenase, 12R type)
- RXRA (retinoid X receptor alpha)
- SLCO1B7 (solute carrier organic anion transporter family member 1B7 (putative))
- SLCO1B3 (solute carrier organic anion transporter family member 1B3)
- GDPD3 (glycerophosphodiester phosphodiesterase domain containing 3)

Study: PMC7523182
